# GOBP_POSITIVE_REGULATION_OF_NEUROGENESIS

Organism: Homo sapiens
Source: MSigDB 2026.2.Hs, GO biological process

positive regulation of neurogenesis

Members (175):
GPER1, GDI1, FBXW8, EPHB2, ADCY10, MYRF, LIG4, KHDC3L, PTN, MAPRE3, PARP6, MAG, SERPINE2, CX3CL1, SOX8, SHOX2, LYN, PLAG1, MIR125B1, PRMT5, DCT, NAP1L1, ID2, BCL11A, DHX36,
JUP, ZNF335, PLXNB2, VIM, RGS14, POU4F2, TSPO, TTBK1, NOTCH1, CDKL5, BMPR2, PAFAH1B1, ADNP, MIR142, NRDC, CUL7, NEURL1, TRAK1, EPHA4, CLCN2, DICER1, WDR62, MAP3K13, EEF2K, SERPINF1,
BDNF, IL34, LRP8, BAIAP2, NPTN, SS18L1, TGM2, CLCF1, L1CAM, CHODL, DISC1, ROBO1, DAG1, AMIGO1, ROBO3, LRP2, CUX1, PAK1, SLC7A5, NRP1, NUMB, VEGFA, SKIL, TRPV2, CTNNB1,
PRKCI, EGR2, LTA, TGFB1, PPP1CC, LIMK1, PTPRZ1, OPRM1, BMP2, NTN1, IL6, CAMK2B, FXR1, SMURF1, MACF1, PLXND1, SPINT1, TBC1D24, GPRASP3, ARMCX5-GPRASP2, WNT2, SHANK3, HES1, PRKCH, IL1RAPL1,
SOX11, PLXNB3, MIR222, SPEN, HAP1, FZD4, MME, NUMBL, ZNF365, CDKL3, SEMA4D, SEMA7A, E2F1, SLIT2, IL1B, ISLR2, EFNA5, OBSL1, SLITRK1, SEMA5A, SHTN1, FMR1, ZNF488, SMARCD3, MEGF8,
SLC30A1, FZD3, TENM4, MAP6, TRPC5, TNF, ANAPC2, DRD2, FXR2, GRM5, GFAP, CAPRIN1, CDH2, MAPT, METRN, BIN1, MIR221, TRIM32, MDK, TWF2, KDM1A, SOX10, CXCR4, KIT, CUX2,
RUFY3, ISLR, STAU2, CAPRIN2, ROBO2, SNW1, RAB21, ANKRD27, ZFYVE27, PTPRD, CXCL12, IFNG, DBN1, PLXNC1, MYB, QKI, DSCAM, MAP1B, TNFRSF1B, NTRK2, GOLGA4, RASSF10, RELN, PLXNB1, CX3CR1

Exact source: GO:0050769
